Phenotype: curved interphase microtubules
Species: Schizosaccharomyces pombe
Database: PomBase single-locus phenotype annotations
Description: A physical cellular phenotype observed in the vegetative growth phase of the life cycle in which cells form cytoplasmic microtubules that are curved, i.e. follow a smooth bend rather than a straight line, during interphase of the mitotic cell cycle.
Identifier: FYPO:0003327
Synonyms: curved cytoplasmic microtubules during mitotic interphase; curved interphase cytoplasmic microtubules; curved interphase microtubules during vegetative growth
Parent terms: is a abnormal microtubule cytoskeleton morphology during mitotic interphase; is a curved microtubules; is a abnormal interphase microtubules
Child terms with annotated genes: long curved interphase microtubules (12)

Genes whose perturbation gives this phenotype (11):
- alp6 (gamma tubulin complex GCP3 subunit Alp6): alp6-719 (unknown, Not assayed or wild type, microscopy) PMID:11080156
- amo1 (nuclear rim protein Amo1): amo1delta (deletion, microscopy) PMID:15797925
- klp6 (kinesin-8 family plus-end directed microtubule motor Klp6): klp6delta (deletion, microscopy) PMID:33925026
- mcp1 (protein mcp1): mcp1delta (deletion, microscopy) PMID:24530531
- mor2 (morphogenesis protein Mor2): mor2-786 (nucleotide_mutation, Not assayed or wild type, microscopy) PMID:16096637
- mto1 (gamma tubulin complex linker Mto1): mto1delta (deletion, microscopy) PMID:25210736
- mto2 (gamma tubulin complex linker Mto2): mto2delta (deletion, microscopy) PMID:25210736
- nak1 (PAK-like kinase Nak1): nak1+ (wild_type, Knockdown, microscopy) PMID:12427731; nak1-125 (amino_acid_mutation, Not assayed or wild type, microscopy) PMID:16096637
- pmo25 (mo25 family protein Pmo25): pmo25-2 (amino_acid_mutation, Not assayed or wild type, microscopy) PMID:16325501; pmo25-35 (amino_acid_mutation, Not assayed or wild type, microscopy) PMID:16096637
- rst2 (DNA-binding transcription factor, glucose starvation sensing, Rst2): rst2+ (wild_type, Overexpression, microscopy) PMID:29316864; rst2-C2H2delta (partial_amino_acid_deletion, Overexpression, microscopy) PMID:29316864
- tea4 (tip elongation aberrant protein Tea4): tea4delta (deletion, microscopy) PMID:25210736

Further genes annotated to more specific terms (9):
gtb1 rgf1 klp8 alp16 klp5 alp4 alp7 tea1 rsp1
